cellular response to glucagon stimulus
Mus musculus, Gene Ontology annotations

Any process that results in a change in state or activity of a cell (in terms of movement, secretion, enzyme production, gene expression, etc.) as a result of a glucagon stimulus.

Identifier: GO:0071377
Parent terms: is a response to glucagon; is a cellular response to peptide hormone stimulus
Aspect: biological process
Evidence codes: IDA direct assay; IEA electronic annotation; IGI genetic interaction; IMP mutant phenotype; ISO sequence orthology; ISS sequence or structural similarity

Genes annotated directly (7):
- Gcg (glucagon): involved in, IDA PMID:30380405
- Prkar1a (protein kinase, cAMP dependent regulatory, type I, alpha): involved in, IMP (positively regulates glycogen catabolic process; positively regulates gluconeogenesis) PMID:32735622
- Gcgr (glucagon receptor): involved in, IDA PMID:12552113; IDA PMID:30380405; IEA; ISO
- Gnas (GNAS complex locus): involved in, IMP (occurs in hepatocyte) PMID:16239968
- Got1 (glutamic-oxaloacetic transaminase 1, soluble): involved in, ISO; IEA
- Adcy8 (adenylate cyclase 8): involved in, IDA PMID:23292513; ISS; ISO; IEA
- Prkaca (protein kinase, cAMP dependent, catalytic, alpha): involved in, IGI with Prkar1a (positively regulates glycogen catabolic process; positively regulates gluconeogenesis) PMID:32735622

Genes annotated directly: involved in, IEA (5):
Ass1, Cps1, Glp1r, Glp2r, Pck1
